Organism: Homo sapiens
Source: Enrichr library Rummagene signatures
Set type: gene sets mined from supplementary tables of open-access papers
Resource: https://rummagene.com/

Labelled up (185):
DRC5 AP2B1 SLC39A3 SLITRK2 CTTN RIC1 RIMS1 ATP5MC2 GATA2 PAFAH1B2 NRXN3 WIZ LINGO1 CA10 EPHA4 GNAO1 ANGPT1 ADAMTS6 KTN1 FRMD4A EGLN1 CALM2 FBXW10B GSTP1 SIAH2
SPIB DLD PHF6 COX6A1 SEC61A1 ATF6B SENP2 BANF1 ITGB1BP2 SMC3 IRGQ DDX56 RAB39A IFT80 HP1BP3 SLC35H1 BUD31 LDB2 PAQR8 PTPRK DAGLB IGFBP4 PHOX2A HSPA5 INTS1
ATP1A3 FAM8A1 ENO1 PEPD PFKFB2 NUP37 RAB14 STC1 ARB2A CARM1 AMOT SRP54 ZNF775 ABTB3 SAP130 TRIM16L KDELR2 RPL9 DIRAS1 ZNF703 TNXB TNXA ARMCX4 CTNNBL1 TKT
CKB FSCN3 CERS2 SPTAN1 SRRT COQ9 XRCC1 RPSA SHD RAC1 KIF18B STAC3 BCAP31 YAF2 MED19 TMEM94 BRD3 GBF1 TAFA5 R3HDM2 ZFTA POLR2C RPL38 CSTF2T FOXK1
MTFR1L ZNF217 RUVBL1 DNM2 BTAF1 JADE3 SLC6A9 EML4 BSN HNRNPH2 NUS1 SLC39A6 ID2 GRIK1 FBXW10 RIMOC1 HIPK2 POLD1 BRD7 PNPLA6 POM121B NTM ANXA5 POM121 RRP7A
CALD1 STAU1 GATC TAX1BP1 STX17 TBKBP1 FGF12 MMP24 PLEKHO1 USP25 SELENON SIX4 TRIM59 STPG4 ITGA6 CHRNB4 DCTN3 MCOLN1 LRRFIP2 RPL36A WBP2 MAPRE2 NFKBIA ATP6V0A1 RRP7BP
REV3L SORT1 PCK2 SIX2 CPSF1 DYM RPSA2 TMCO1 PHETA1 MNT RHOB PISD ANGEL1 STOX2 OSTM1 OPCML POU5F2 COL5A2 NOP56 MAP2K1 CCT6A ITM2B PRKD3 ARF5 TRIM16
CORO2A SHISA9 NSG2 POM121C REPIN1 PPP2R5D STMN2 GUCY1B1 STRN4 NECTIN1

Gene list: PMC5489664-DataSheet1.DOCX-2-up-regulated
Study: PMC5489664
